L-lactate dehydrogenase (NAD+) activity
Rattus norvegicus, Gene Ontology annotations

Catalysis of the reaction: (S)-lactate + NAD+ = pyruvate + NADH + H+.

Identifier: GO:0004459
Parent terms: is a L-2-hydroxycarboxylate dehydrogenase (NAD+) activity; is a L-lactate dehydrogenase activity
Aspect: molecular function
Evidence codes: IBA biological aspect of ancestor; IDA direct assay; IEA electronic annotation; ISO sequence orthology; ISS sequence or structural similarity

Genes annotated directly (8):
- ENSRNOG00000068011: enables, IEA; IBA
- ENSRNOG00000068651: enables, IBA; IEA
- Ldha (lactate dehydrogenase A): enables, IDA PMID:17447164; IEA; ISS; IBA; 1 more
- Ldhal1 (lactate dehydrogenase A like 1): enables, IEA
- Ldhal6b (lactate dehydrogenase A-like 6B): enables, IEA; IBA
- Ldhb (lactate dehydrogenase B): enables, IDA PMID:17447164; IEA; ISS; IBA; 1 more
- Ldhc (lactate dehydrogenase C): enables, IEA; ISS; IBA; ISO
- Uevld (UEV and lactate/malate dehydrogenase domains): enables, IEA
